Organism: Rattus norvegicus
Source: Gene Ontology annotations
Aspect: biological process
Further genes annotated only to more specific terms: 488
Evidence codes: IBA biological aspect of ancestor; IEA electronic annotation

Genes annotated directly (3):
- Fxn (frataxin): involved in, IEA
- Fbxl5 (F-box and leucine-rich repeat protein 5): involved in, IEA
- Unc93a (unc-93 homolog A): involved in, IBA

GO term: inorganic ion homeostasis
Any process involved in the maintenance of an internal steady state of inorganic ions within an organism or cell.
Identifier: GO:0098771
Parent terms: is a chemical homeostasis
Child terms with annotated genes: intracellular iron ion homeostasis (88); intracellular zinc ion homeostasis (31); magnesium ion homeostasis (16); phosphate ion homeostasis (21); sulfate ion homeostasis (1); chloride ion homeostasis (18); copper ion homeostasis (20); manganese ion homeostasis (6); calcium ion homeostasis (261); potassium ion homeostasis (33); sodium ion homeostasis (41); multicellular organismal-level iron ion homeostasis (34); ammonium homeostasis (8)
